Organism: Mus musculus (genes given as human orthologs)
Source: Harmonizome dataset MPO Gene-Phenotype Associations
Set type: phenotype
Association: gene-phenotype associations from phenotyping studies of knockout mice
Measurement: association by various assays depending on phenotype

Genes (30):
APC, BMP4, CRB2, EPB41L5, FOXA2, GATA4, GLI2, HGS, LDB1, MIXL1, NCKAP1, NKX2-1, NODAL, NOG, OTX2, OVOL2, PCSK6, PDX1, PGAP1, PRKAR1A, PTK2, PXN, SHH, SLIT2, SMAD2,
SMAD5, SOX17, TCF7L1, TWSG1, VCL

Set: abnormal foregut morphology
any structural anomaly of the anterior portion of the primitive digestive tube of the embryo that lies cephalic to the junction of the yolk stalk, consists of endodermal tissue, and gives rise to the pharynx, lower respiratory system, esophagus, stomach, duodenum proximal to the biliary tract, liver, pancreas, biliary tract, and gall bladder (Mammalian Phenotype Ontology, MP_0000474)
Link: http://www.informatics.jax.org/searches/Phat.cgi?id=MP:0000474
